Luminal cell, Prostate, Castration-resistant prostate cancer
Mus musculus, CellMarker 2.0

Cell Ontology: CL:0002235
Papers: Prostate luminal progenitor cells: from mouse to human, from health to disease. Nature reviews. Urology 2022 (PMID 35079142)
Tissue: Prostate
Condition: Castration-resistant prostate cancer

Marker genes (2):
- Bmi1 (Bmi1 proto-oncogene, polycomb ring finger): review (PMID 35079142)
- Nkx3-1 (NK3 homeobox 1): review (PMID 35079142)
